PD179108
Homo sapiens, Probes & Drugs

Targets (16):
- GABRA1 (gamma-aminobutyric acid type A receptor subunit alpha1): biochemical pActivity 8.21
- GABRA2 (gamma-aminobutyric acid type A receptor subunit alpha2): biochemical pActivity 8.21
- GABRA3 (gamma-aminobutyric acid type A receptor subunit alpha3): biochemical pActivity 8.21
- GABRA4 (gamma-aminobutyric acid type A receptor subunit alpha4): biochemical pActivity 8.21
- GABRA5 (gamma-aminobutyric acid type A receptor subunit alpha5): biochemical pActivity 8.21
- GABRA6 (gamma-aminobutyric acid type A receptor subunit alpha6): biochemical pActivity 8.21
- GABRB1 (gamma-aminobutyric acid type A receptor subunit beta1): biochemical pActivity 8.21
- GABRB2 (gamma-aminobutyric acid type A receptor subunit beta2): biochemical pActivity 8.21
- GABRB3 (gamma-aminobutyric acid type A receptor subunit beta3): biochemical pActivity 8.21
- GABRD (gamma-aminobutyric acid type A receptor subunit delta): biochemical pActivity 8.21
- GABRE (gamma-aminobutyric acid type A receptor subunit epsilon): biochemical pActivity 8.21
- GABRG1 (gamma-aminobutyric acid type A receptor subunit gamma1): biochemical pActivity 8.21
- GABRG2 (gamma-aminobutyric acid type A receptor subunit gamma2): biochemical pActivity 8.21
- GABRG3 (gamma-aminobutyric acid type A receptor subunit gamma3): biochemical pActivity 8.21
- GABRP (gamma-aminobutyric acid type A receptor subunit pi): biochemical pActivity 8.21
- GABRQ (gamma-aminobutyric acid type A receptor subunit theta): biochemical pActivity 8.21
